# severe combined immunodeficiency 105

Organism: Mus musculus
Source: Alliance of Genome Resources disease annotations
Evidence codes: IEA electronic annotation

A severe combined immunodeficiency that is characterized by onset of recurrent infections in early infancy and that has material basis in homozygous or compound heterozygous mutation in the PTPRC gene on chromosome 1q31.

Associated genes (1):
- Ptprc (protein tyrosine phosphatase receptor type C): implicated via orthology, IEA based on PTPRC (Hsa)

Identifier: DOID:0061074
Synonyms: IMD105; IMMUNODEFICIENCY 105
Parent terms: is a autosomal recessive disease; is a severe combined immunodeficiency
